FFAR3 (Homo sapiens): relations recorded in curated interaction databases

FFAR3 interacts with CD79A (IntAct/BioGRID) [PMID 32296183]; COMT (IntAct/BioGRID) [PMID 32296183]; CTXN3 (IntAct/BioGRID) [PMID 32296183]; EFNA5 (IntAct/BioGRID) [PMID 32296183]; GNAI1 (HPRD) [PMID 12711604]; GNAO1 (HPRD) [PMID 12711604]; KCNIP3 (IntAct) [PMID 32814053]; LAT (IntAct/BioGRID) [PMID 32296183]; LTC4S (IntAct/BioGRID) [PMID 32296183]; SERINC1 (IntAct/BioGRID) [PMID 32296183]; SLC41A1 (IntAct/BioGRID) [PMID 32296183]; TEX264 (IntAct/BioGRID) [PMID 32296183]; TOMM6 (IntAct/BioGRID) [PMID 32296183]; TREX1 (IntAct/BioGRID) [PMID 32296183]; UNC93B1 (IntAct/BioGRID) [PMID 32296183]; YIPF1 (IntAct/BioGRID) [PMID 32296183].